Organism: Candidozyma auris
Source: Gene Ontology annotations
Aspect: biological process
Evidence codes: IEA electronic annotation

Genes annotated directly: acts upstream of or within, IEA (4):
B9J08_002669, CJI97_000809, CJI97_002722, CJI97_005284

GO term: gluconeogenesis
The formation of glucose from noncarbohydrate precursors, such as pyruvate, amino acids and glycerol.
Identifier: GO:0006094
Synonyms: glucose biosynthesis; glucose biosynthetic process
Parent terms: is a glucose metabolic process; is a hexose biosynthetic process
